GO term: SRP-dependent cotranslational protein targeting to membrane
Species: Pseudomonas aeruginosa PAO1
Database: Gene Ontology annotations
Description: The targeting of proteins to a membrane that occurs during translation and is dependent upon two key components, the signal-recognition particle (SRP) and the SRP receptor. SRP is a cytosolic particle that transiently binds to the endoplasmic reticulum (ER) signal sequence in a nascent protein, to the large ribosomal unit, and to the SRP receptor in the ER membrane.
Identifier: GO:0006614
Synonyms: SRP-dependent cotranslational membrane targeting; SRP-dependent cotranslational protein-membrane targeting
Parent terms: is a cotranslational protein targeting to membrane; is a protein targeting to ER
Child terms with annotated genes: SRP-dependent cotranslational protein targeting to membrane, translocation (1)
Aspect: biological process
Evidence codes: IEA electronic annotation

Genes annotated directly (3):
- ffh (signal recognition particle protein Ffh): involved in, IEA
- flhF (flagellar biosynthesis regulator FlhF): involved in, IEA
- ftsY (signal recognition particle receptor FtsY): involved in, IEA

Further genes annotated to more specific terms (1):
secY
